Signature: Stomach_Yuan04_32genes
Species: Homo sapiens
Database: GeneSigDB
Description: Table 1. Genes related to cytoskeleton; mRNA expression in SGC7901 gastric cancer cells was compared at 2  6  10 and 24 h after infection with H. pylori NCTC 11638 or 11638-?vacA.
Tissue: Stomach
Study organism: Human
Platform: Custom cDNA Array
Source paper: PMID 15358818, table11

Genes (30):
ABLIM1 ACTA1 ACTG1 ACTG2 AKAP13 ARHGDIB ARHGEF5 ARHGEF7 ARPC4 CAPG DCTN1 DCTN2 DSP GNAL HSPA1L HSPA8 KRT16 MYLK PNKD RND2 SMARCC2 SNTA1 SPTAN1 SPTBN1 SYNE2
TAGLN TBCD TNK2 TUBB3 TUBB7P
